# (±)-Palmitoylcarnitine chloride

Organism: Homo sapiens
Source: Probes & Drugs

Targets (14):
- MAPK1 (mitogen-activated protein kinase 1): biochemical pActivity 4.55
- BLM (BLM RecQ like helicase): biochemical pActivity 4.35
- MEN1 (menin 1): biochemical pActivity 4.6
- HSP90AA1 (heat shock protein 90 alpha family class A member 1): biochemical pActivity 5.86
- NFO: biochemical pActivity 4.45
- KMT2A (lysine methyltransferase 2A): biochemical pActivity 4.6
- NR1H4 (nuclear receptor subfamily 1 group H member 4): biochemical pActivity 5.01
- NPSR1 (neuropeptide S receptor 1): biochemical pActivity 4.9
- GMNN (geminin DNA replication inhibitor): biochemical pActivity 4.85
- FTL (ferritin light chain): biochemical pActivity 4.7
- LMNA (lamin A/C): biochemical pActivity 4.78
- PF3D7_1443900: biochemical pActivity 5.91
- MAPT (microtubule associated protein tau): biochemical pActivity 4.85
- PTPN11 (protein tyrosine phosphatase non-receptor type 11): biochemical pActivity 5.2
